complement activation
Danio rerio, Gene Ontology annotations

Any process involved in the activation of any of the steps of the complement cascade, which allows for the direct killing of microbes, the disposal of immune complexes, and the regulation of other immune processes; the initial steps of complement activation involve one of three pathways, the classical pathway, the alternative pathway, and the lectin pathway, all of which lead to the terminal complement pathway.

Identifier: GO:0006956
Synonyms: complement cascade; complement response
Parent terms: is a immune effector process; is a activation of immune response; is a humoral immune response
Child terms with annotated genes: complement activation, lectin pathway (1); complement activation, classical pathway (2)
Aspect: biological process
Evidence codes: IBA biological aspect of ancestor; IEA electronic annotation

Genes annotated directly: involved in, IBA (7):
- c7b (complement C7b)
- c6.1 (complement component 6, duplicate 1)
- c7a (complement C7a)
- c6.2 (complement C6, tandem duplicate 2)
- c8b (complement C8 beta chain)
- c4 (complement component 4)
- c9 (complement C9)

Genes annotated directly: involved in, IEA (4):
masp1, masp2, cfb, si:ch1073-280e3.1

Further genes annotated to more specific terms (3):
- si:ch211-180a12.2 (si:ch211-180a12.2)
- colec11 (collectin subfamily member 11)
- c1qc (complement C1q C chain)
